microRNA set: Golgi vesicle fusion to target membrane (GO:0048210)
Species: Homo sapiens
Database: miEAA, GO Annotations indirect mature

microRNAs (175):
hsa-miR-186-5p hsa-miR-518a-5p hsa-miR-20b-5p hsa-miR-6858-3p hsa-miR-93-5p hsa-miR-141-3p hsa-miR-548b-5p hsa-miR-1271-3p hsa-miR-20a-5p hsa-miR-548ay-5p hsa-miR-6514-3p hsa-miR-4427 hsa-miR-5680 hsa-miR-6746-5p hsa-miR-3149 hsa-miR-616-5p hsa-miR-670-3p hsa-miR-4469 hsa-miR-6515-3p hsa-miR-548y hsa-miR-150-5p hsa-miR-3973 hsa-miR-4775 hsa-miR-129-5p hsa-miR-4635
hsa-miR-485-5p hsa-miR-6516-3p hsa-miR-143-5p hsa-miR-5193 hsa-miR-371b-5p hsa-miR-6809-5p hsa-let-7a-5p hsa-miR-92a-3p hsa-miR-192-5p hsa-miR-374b-5p hsa-miR-6771-5p hsa-miR-6884-5p hsa-miR-1245a hsa-miR-4735-5p hsa-miR-3194-5p hsa-miR-548ar-5p hsa-miR-7106-5p hsa-miR-3616-5p hsa-miR-4680-3p hsa-miR-642a-5p hsa-miR-548f-5p hsa-miR-106b-5p hsa-miR-548w hsa-miR-214-5p hsa-miR-130b-3p
hsa-miR-5187-3p hsa-miR-548as-5p hsa-miR-4804-3p hsa-miR-629-5p hsa-miR-2276-5p hsa-miR-148a-3p hsa-miR-19b-3p hsa-miR-6832-5p hsa-miR-559 hsa-miR-148b-3p hsa-miR-371a-5p hsa-miR-6855-5p hsa-miR-3183 hsa-miR-548o-5p hsa-miR-200a-3p hsa-miR-548ad-5p hsa-miR-3929 hsa-miR-3173-5p hsa-miR-3928-3p hsa-miR-373-5p hsa-miR-6749-3p hsa-miR-8079 hsa-miR-520f-3p hsa-miR-6817-3p hsa-miR-4720-3p
hsa-miR-369-3p hsa-miR-4723-3p hsa-miR-372-5p hsa-miR-26b-5p hsa-miR-6811-3p hsa-miR-361-5p hsa-miR-4786-3p hsa-miR-301b-5p hsa-miR-152-3p hsa-miR-215-5p hsa-miR-548ap-5p hsa-miR-548h-5p hsa-miR-573 hsa-miR-3921 hsa-miR-16-5p hsa-miR-548a-5p hsa-miR-4691-5p hsa-miR-146b-3p hsa-miR-1238-3p hsa-miR-6792-3p hsa-miR-298 hsa-miR-93-3p hsa-miR-1247-3p hsa-miR-19a-3p hsa-miR-548aw
hsa-miR-6873-3p hsa-miR-146a-3p hsa-miR-1273h-3p hsa-miR-223-5p hsa-miR-4780 hsa-miR-548ab hsa-miR-3685 hsa-miR-874-3p hsa-miR-7977 hsa-miR-101-3p hsa-miR-155-3p hsa-miR-564 hsa-miR-548aj-5p hsa-miR-1236-3p hsa-miR-6799-3p hsa-miR-550a-3-5p hsa-miR-6767-3p hsa-miR-32-5p hsa-miR-7976 hsa-miR-519d-3p hsa-miR-92b-3p hsa-miR-7843-3p hsa-miR-3678-3p hsa-miR-548i hsa-miR-4445-3p
hsa-miR-665 hsa-miR-6892-3p hsa-miR-548j-5p hsa-miR-766-5p hsa-miR-4653-5p hsa-miR-6890-5p hsa-miR-590-3p hsa-miR-124-3p hsa-miR-548g-5p hsa-miR-548c-5p hsa-miR-548d-5p hsa-miR-4795-5p hsa-miR-7110-3p hsa-miR-5690 hsa-miR-197-3p hsa-miR-660-3p hsa-miR-4308 hsa-miR-548ae-5p hsa-miR-4478 hsa-miR-6769b-3p hsa-miR-548bb-5p hsa-miR-1252-3p hsa-miR-1909-5p hsa-miR-548ak hsa-miR-3978
hsa-miR-128-3p hsa-miR-548am-5p hsa-miR-550a-5p hsa-miR-527 hsa-miR-4768-3p hsa-miR-411-5p hsa-miR-3124-3p hsa-miR-875-3p hsa-miR-548al hsa-miR-9-5p hsa-miR-193b-5p hsa-miR-548x-5p hsa-miR-3170 hsa-miR-302c-3p hsa-miR-17-5p hsa-miR-548aq-5p hsa-miR-548au-5p hsa-miR-1468-3p hsa-miR-18a-3p hsa-miR-127-5p hsa-miR-548c-3p hsa-miR-374a-5p hsa-miR-301a-5p hsa-miR-5587-3p hsa-miR-891a-3p
